Set: SCNN1A
Species: Homo sapiens
Database: Harmonizome dataset Pathway Commons Protein-Protein Interactions
Description: sodium channel, non voltage gated 1 alpha subunit. Nonvoltage-gated, amiloride-sensitive, sodium channels control fluid and electrolyte transport across epithelia in many organs. These channels are heteromeric complexes consisting of 3 subunits: alpha, beta, and gamma. This gene encodes the alpha subunit, and mutations in this gene have been associated with pseudohypoaldosteronism type 1 (PHA1), a rare salt wasting disease resulting from target organ unresponsiveness to mineralocorticoids. Alternatively spliced transcript variants encoding different isoforms have been described for this gene. [provided by RefSeq, Apr 2009] (NCBI Entrez Gene Database, 6337)
Link: http://www.ncbi.nlm.nih.gov/gene/6337
Set type: interacting protein
Association: protein-protein associations from low-throughput or high-throughput protein-protein interaction data
Measurement: association by data aggregation

Genes (29):
- AP1M2 (adaptor related protein complex 1 subunit mu 2)
- CSNK2A1 (casein kinase 2 alpha 1)
- EPN1 (epsin 1)
- HECW1 (HECT, C2 and WW domain containing E3 ubiquitin protein ligase 1)
- HGS (hepatocyte growth factor-regulated tyrosine kinase substrate)
- ITCH (itchy E3 ubiquitin protein ligase)
- NEDD4 (NEDD4 E3 ubiquitin protein ligase)
- NEDD4L (NEDD4 like E3 ubiquitin protein ligase)
- RAF1 (Raf-1 proto-oncogene, serine/threonine kinase)
- SCNN1B (sodium channel epithelial 1 subunit beta)
- SCNN1G (sodium channel epithelial 1 subunit gamma)
- SERP1 (stress associated endoplasmic reticulum protein 1)
- SGK1 (serum/glucocorticoid regulated kinase 1)
- SGK2 (serum/glucocorticoid regulated kinase 2)
- SGK3 (serum/glucocorticoid regulated kinase family member 3)
- SNX3 (sorting nexin 3)
- STX1A (syntaxin 1A)
- TSC22D3 (TSC22 domain family member 3)
- TSG101 (tumor susceptibility 101)
- UBC (ubiquitin C)
- UBE2I (ubiquitin conjugating enzyme E2 I)
- USP10 (ubiquitin specific peptidase 10)
- USP2 (ubiquitin specific peptidase 2)
- WNK1 (WNK lysine deficient protein kinase 1)
- WNK2 (WNK lysine deficient protein kinase 2)
- WNK3 (WNK lysine deficient protein kinase 3)
- WNK4 (WNK lysine deficient protein kinase 4)
- WWP1 (WW domain containing E3 ubiquitin protein ligase 1)
- WWP2 (WW domain containing E3 ubiquitin protein ligase 2)
